Gene set: PMC3921136-CIN-13-2014-021-s001.pdf-1-RARA RARA
Species: Homo sapiens
Database: Enrichr library Rummagene transcription factors
Study: PMC3921136
Set type: gene sets mined from supplementary tables of open-access papers
Resource: https://rummagene.com/

Genes (73):
A1BG, A1CF, A2M, A4GALT, A4GNT, AAAS, AACS, AADAC, AADACL2, AADACL3, AADACL4, AADAT, AAK1, AAMP, AANAT, AARS1, AARSD1, AASDH, AASDHPPT, AASS, ABAT, ABCA1, ABCA12, ABCA13, ABCA2,
ABCA3, ABCA4, ABCA5, ABCA6, ABCA7, ABCA8, ABCA9, ABCB1, ABCB10, ABCB11, ABCB4, LMTK1, NCEH1, PTGES3L-AARSD1, RBFOX1, RUNX2, RXRB, SALL1, SALL2, SHOX2, SMAD3, SMAD6, SMAD7, SOX12, SOX15,
SOX21, SOX5, SOX8, SP2, SP4, SREBF1, SREBF2, STAT1, STAT2, STAT3, STAT4, STAT5B, TCF19, TCF25, TCF3, TFB1M, TFCP2, TFDP1, TFDP3, TFEC, UBTF, VDR, XBP1
